# UDP-N-acetylglucosamine transferase complex

Organism: Drosophila melanogaster
Source: Gene Ontology annotations
Aspect: cellular component
Evidence codes: IBA biological aspect of ancestor; ISS sequence or structural similarity

A multienzyme, heterooligomeric complex involved in dolichyl-linked oligosaccharide synthesis. In yeast the complex is composed of Alg7p, which catalyzes the first step (GlcNAc1-PP-Dol from dolichol-phosphate and UDP-GlcNAc), and Alg13p plus Alg14p, the catalytic and anchoring subunits respectively, which together catalyze the second step (GlcNAc2-PP-dolichol from GlcNAc1-PP-Dol and UDP-GlcNAc) of dolichyl-linked oligosaccharide synthesis.

Genes annotated directly (3):
- Alg13 (Alg13 UDP-N-acetylglucosaminyltransferase subunit): part of, ISS
- Alg14 (ALG14, UDP-N-acetylglucosaminyltransferase subunit): part of, ISS; IBA
- Alg7 (Alg7 dolichyl-phosphate N-acetylglucosaminephosphotransferase): part of, ISS

Identifier: GO:0043541
Parent terms: is a transferase complex, transferring phosphorus-containing groups; is a membrane protein complex; is a endoplasmic reticulum protein-containing complex; part of endoplasmic reticulum membrane
